Set: Oligodendrocytes
Species: Homo sapiens
Database: Enrichr library PanglaoDB Augmented 2021
Set type: marker genes of a cell type
Resource: https://panglaodb.se/

Genes (178):
ADAMTS4 ADCY5 ADCY8 ADCYAP1R1 ADGRA1 AMER2 ANLN AQP4 ARRDC2 ARSG ASPA ASTN1 ATP1A2 ATP1B2 ATP2B2 BACE1 BCAS1 BRINP2 C1QL2 CA10 CADM3 CAMK2A CDH22 CLDN11 CLDN14
CNTF CNTN2 CPLX2 CPNE6 CREB5 DBNDD2 DDC DLG2 DPY19L1 DSCAML1 DUSP15 EFNB3 ELOVL7 EML1 ENPP2 ENPP6 EPHB1 ERMN FA2H FAIM2 FAM107A FAM163B FAM181B FASN FGFR2
GABRG1 GALC GAMT GFAP GJB1 GJC2 GJC3 GPM6B GPR37 GPR62 GPRC5B GRIA2 GRM3 GRM5 HAPLN2 HDAC11 HEPACAM HEPN1 HHATL HPCA HTR5A IGSF21 IL33 ITGB4 ITPR2
KCNJ10 KCNJ9 KIF13B KIF1B KIF6 KLHL2 KLK6 LGI3 LGI4 LRRTM3 LY6H MAG MAPK4 MBP MCAM MMD2 MOBP MOG MPPED1 MT3 MYO1D MYRF NCAN NDRG2 NFE2L3
NINJ2 NIPAL4 NKX6-2 NPC1 NRXN1 NTRK2 NTSR2 OLIG1 OLIG2 OLIG3 OMG OPALIN OPCML PDE8A PEX5L PHF24 PHYHIP PHYHIPL PIRT PLEKHH1 PLLP PLP1 PMP2 PNPLA2 POU3F1
PPP1R1B PRKCZ PRR18 PSD2 PTGDS PTPN5 PTPRT RAPGEF4 RGS7BP S1PR5 SEC14L5 SEMA4D SGK2 SGK3 SHISA6 SLC1A2 SLC25A19 SLC25A29 SLC25A38 SLC39A12 SLC6A1 SLCO1C1 SNCB SORBS1 SOWAHA
SOX10 SOX8 SP7 SPARCL1 SRCIN1 ST18 ST8SIA3 STMN4 SYNPR TCEAL5 TCEAL6 TF TMEM125 TMEM151A TMEM163 TMEM178A TMEM235 TMEM278 TMEM63A TNR TPPP TSPAN15 TTBK1 TTYH1 TYRO3
VLDLR VSTM2B ZDHHC9
